# G protein-coupled glutamate receptor binding (GO:0035256)

Organism: Homo sapiens
Source: miEAA, GO Annotations indirect mature

microRNAs (19):
- hsa-let-7d-5p
- hsa-miR-103a-2-5p
- hsa-miR-129-5p
- hsa-miR-19a-3p
- hsa-miR-19b-3p
- hsa-miR-2113
- hsa-miR-214-3p
- hsa-miR-3619-5p
- hsa-miR-375-3p
- hsa-miR-4272
- hsa-miR-4291
- hsa-miR-484
- hsa-miR-485-3p
- hsa-miR-5007-5p
- hsa-miR-5010-3p
- hsa-miR-539-3p
- hsa-miR-6074
- hsa-miR-761
- hsa-miR-922
